# Lingula (I)

Organism: Mus musculus
Source: Enrichr library Allen Brain Atlas
Set type: genes expressed above or below the brain average in a brain structure
Resource: http://www.brain-map.org/

Up-regulated or higher (301):
A2m, Aass, Abca4, Abcd3, Abcg8, Acaa2, Acacb, Acad8, Acadsb, Acbd4, Ace, Acsl1, Acy3, Adgra3, Agr3, Aldh2, Aldh7a1, Alpl, Als2, Ampd3, Aqp1, Armc2, Asb14, Atox1, Atp11a,
Atp11c, Avpr2, Bbx, Bcam, Bfsp2, Bgn, Bicc1, Bst1, C11ORF70, C12ORF66, C1galt1c1, C1ORF192, C21ORF62, C2ORF82, C4ORF51, C9ORF64, Ca12, Cab39l, Capsl, Catsper1, Cavin1, Ccdc13, Ccno, Cd300lg, Cd63,
Cd68, Cd82, Cd9, Cdh15, Cdh3, Cdh5, Cep192, Cep70, Cfap263, Cfh, Cflar, Cgnl1, Chd1, Chsy1, Cldn1, Cldn2, Cldn4, Clec4d, Clic6, Col1a2, Col4a5, Col6a6, Col8a1, Col8a2, Col9a3,
Colec12, Cp, Cpt1a, Creld2, Csrp2, Ctdsp1, Ctsc, Ctsd, CTSV, Ctsz, Cul4b, Cxcl12, Cysltr1, Dab2, Dbi, Dcun1d1, Dll4, Dnajc3, Dock6, Drc7, Dsg2, Ech1, Efemp1, Efs, Elavl1,
Elovl7, Emp1, Eng, Enpp2, Eogt, Epas1, Epgn, Ephx1, Epn3, Erich6b, Etfb, Exoc3l, Ezr, F11r, F13a1, F5, Fads2, Fam151b, Fam3b, Fap, Fbxl13, Fhad1, Flna, Flt1, Folr1,
Foxa3, Foxr1, Fzd4, Fzd7, Galk1, Galm, Gas6, Gcnt3, Gfra3, Ggh, Glb1l3, Gm2a, Gng5, Gnpda2, Hdac10, Hemk1, Higd1b, Hspb8, Htr2b, Id1, Igfbp2, Igfbp7, Igsf5, Il11ra1, Il22ra1,
Inmt, Iqgap1, Itgb2, Itgb5, Itgb8, Itih5, Itpripl1, Izumo1, Kank1, Kcne2, Kcnj13, Kcnk7, KIAA0391, Kirrel2, Kl, Krt18, Krtcap2, Lamp3, Lcn9, Lepr, Lgals3bp, Lhx1, Limd1, Lrp10, Ly6g5b,
Lyz1, Man2b2, Mapk1ip1l, Mavs, Mccc1, Mecom, Med1, Mgmt, Mgp, Miga1, Moxd1, Mr1, Msx1, Mxra8, Myo7a, Naa16, Naaa, Nedd1, Neurl3, Notch2, Npc2, Oit3, Id3, Parp4, Parva,
Pbxip1, Pcolce2, Pdgfrb, Pdia4, Pdpn, Pemt, Phldb2, Pigv, Pkd1l2, Plekhg2, Pltp, Plxnb2, Pole4, Pomgnt1, Pou2af3, Ppfibp2, Prlr, Prps2, Prss21, Psd2, Pwwp3b, Tns1, Qprt, Ranbp6, Raver1,
Rbm47, Rbp1, Rgs5, Rhpn1, RNASET2, Rnf135, Rplp0, Rps10, S100a1, S1pr3, Scube3, Sema3b, Serpinb6a, Serpinh1, Sft2d2, Sgk1, Slc16a2, Slc16a9, Slc19a1, Slc24a5, Slc28a3, Slc30a5, Slc31a1, Slc4a5, Slc67a2,
Slc6a20b, Slco1c1, Smc1b, Smpdl3a, Snx22, Sod3, Sorbs3, Sostdc1, Spg11, Spint2, Ss18, St6galnac2, Steap1, Stil, Stk17b, Stra6, Stx18, Stxbp3, Stxbp4, Tekt1, Tgfb2, Timp3, Tinag, Tmc7, Tmem176b,
Tmem237, Tmem72, Tmprss11a, TP53BP2, Trem2, Trp53, Trpv4, Tspan31, Ttr, Tulp3, Txnip, Ube2u, Ubxn10, Vcam1, Wdhd1, Wdr86, Wfdc2, Wfikkn2, Wls, Yipf6, Zc3h6, Zfp36l2, Zfp69, Zkscan5, Znrf4,
Zpbp

Down-regulated or lower (300):
Lingo1 Tfpt Rp9 Htt Sirt3 Tmeff1 Slc3a1 Ypel3 Cmas Eef1a2 Rbck1 Ccdc22 Cdca8 Pcsk1n Matk Cwc15 Herc2 Cntnap2 Tut1 Rimbp2 Psmd7 Ereg Rhbdd2 Ncald Pfdn1
Ddhd1 Prkca Epm2aip1 Rsph6a Pcdh1 Agpat1 Rsph4a Dync1li1 Pole3 Pnma2 Nup58 Papss1 Trpc6 Nudc Syp ZNF383 Cuedc2 Ep400 Rab6a Get4 Pcdh10 Rufy2 Opa1 Fndc3a Lrp3
Ggt7 Fam98c B3galnt1 Fgf12 Rxrg KIAA0930 Fbxl12 Katnal2 Vgf Tcea2 Nfx1 Rnf208 Chmp4c G3bp2 Xrcc2 Prmt1 Rchy1 Nudt9 Ica1 Tprg1l Cav3 Tesk2 Flot2 N4bp2l1 Sox10
Vps37c Dkkl1 Mllt11 C5ORF30 Adam23 Gprc5a Dynlrb1 Hook2 Setd1a Mycbp2 Stmn3 Dnttip1 Dnajc8 P4htm Wdr1 Ogfod1 Eipr1 Bspry Hace1 Flywch2 Tbcb Rab27b Smc2 Nmt2 Ankrd13d
Trim2 C1ORF123 Zfp366 Mfap2 Enah Prr5 Pam Gpc1 Amph Kif2c Fkbp3 Stambp Kcnq3 Bin1 Cspg5 Sart3 Clstn3 Pafah1b2 Isca1 Slc35b4 Srp14 Etnk1 Stmn1 Coro1c Jph4
Phf23 Pak1 Atxn10 Prickle2 Rpap2 Zfpl1 Picalm Rab6b Aadat Rabif Adat1 Frmd8 Atcay Nox4 Hsf4 6430548M08Rik Ap2s1 Myh11 Kif1a Tex28 Sh3glb2 Osbpl10 B4galt3 Ddi2 Septin10
Pak3 Trex1 Entpd7 Cybrd1 Dus1l Sec61a2 Lrp11 Naa35 Slc9a6 Rdh16 Zcchc7 Med27 Rars1 Rasgrf2 Slc29a3 Pacrgl C5ORF42 Sh2d5 Nans Sgtb Il18bp Samd11 Ankrd11 Cab39 Vti1b
Celsr3 Grin2b Il23r Arpc1a Pdxp Scamp5 Rnf2 Dhcr7 Chst1 Slc25a12 Ctps2 Ttc8 Araf Pip4k2a Sppl3 Ndn Rgs7 Pfn2 Tro Stxbp5 Ssh3 Tceal6 Dbn1 Smarcd3 Btrc
Slc9a1 Rbsn Gabarapl1 Phlda1 Rsrc1 Arfip2 Dnaja3 Ptcd2 Add2 H2az1 Moap1 Kras Prpf19 LOC100132146 Fbxo45 Cer1 Robo2 Tubb2a Mtmr6 Xpo1 Snurf FAM127C Cep290 Stmn4 Hacd2
Yipf4 Slc1a1 Far1 Syn1 Dpf1 Dbnl Gabrb3 Nat8l Pola1 Atp5if1 Dclre1b Ulk3 Nsun2 Amz2 Sugp2 Ap1s1 Hsd17b4 KIAA1024L Eid3 Fancd2 Htr1a Mapt Ftsj1 Pllp Tnnt3
Stk32c Rab17 Fbxw11 Camta1 Dusp26 Dctn5 Evl Begain Rab2a Habp4 Hmox2 Ppp2r2c Ppp2ca Ndufa12 Lrrc42 Mfsd6 Ddx39b Ttll1 Prkar1b Cope Gtpbp4 Cdh10 Dpysl2 Dusp19 Rars2
Lbh Omd Itgb7 Ap3b2 Git1 Dnase2b Ttc3 Nudt15 Stra8 Dok3 Olig1 Tmem179 Lilra5 Trim63 Tcp1 Ccdc136 C16ORF45 Resp18 Rtl1 Zfp365 Sult4a1 Sgsm1 Amotl1 Sumo1 Asb12
